protein localization to kinetochore
Danio rerio, Gene Ontology annotations

Any process in which a protein is transported to, or maintained at, the kinetochore.

Identifier: GO:0034501
Synonyms: protein localisation to kinetochore
Parent terms: is a protein localization to chromosome, centromeric region; is a protein localization to condensed chromosome
Child terms with annotated genes: chromosome passenger complex localization to kinetochore (1); protein localization to kinetochore involved in kinetochore assembly (1)
Aspect: biological process
Evidence codes: IBA biological aspect of ancestor; IEA electronic annotation; ISS sequence or structural similarity

Genes annotated directly (4):
- spdl1 (spindle apparatus coiled-coil protein 1): involved in, IEA; ISS; IBA
- aurkb (aurora kinase B): involved in, ISS
- knl1 (kinetochore scaffold 1): involved in, IEA; IBA
- zwilch (zwilch kinetochore protein): involved in, IBA

Further genes annotated to more specific terms (2):
kntc1, rcc2
